Organism: Mus musculus
Source: miEAA, miRWalk Diseases mature

microRNAs (3):
mmu-miR-204-5p, mmu-miR-211-5p, mmu-miR-2861

microRNA set: Osteoporosis
